Disease: retinitis pigmentosa 85
Species: Caenorhabditis elegans
Database: Alliance of Genome Resources disease annotations
Description: A retinitis pigmentosa that has material basis in homozygous or compound heterozygous mutation in AHR on chromosome 7p21.1.
Identifier: DOID:0112142
Synonyms: RP85
Parent terms: is a autosomal recessive disease; is a retinitis pigmentosa
Evidence codes: IEA electronic annotation

Associated genes (1):
- ahr-1 (Aryl hydrocarbon receptor protein 1): implicated via orthology, IEA based on AHR (Hsa)
